Transcription factor: ZNF606 (zinc finger protein 606)
Species: Homo sapiens
Database: ChEA3, GTEx co-expression library
Content: the 300 genes whose expression follows the factor's most closely across GTEx samples

Co-expressed genes (300):
DDX17, EPM2AIP1, ZNF226, TMEM147-AS1, ZNF418, ZNF75A, ZNF875, CIRBP, THUMPD3-AS1, GOLGA8A, PNISR, ZNF334, RAD51-AS1, ZNF594, RIC3, POGZ, SRSF5, ZNF76, ZRANB2, ZNF776, CCDC57, LENG8, SNRNP70, ZNF793, SH2B1,
ZNF599, ZNF135, MTERF4, ZNF182, LINC01089, TSC2, IFT140, ZNF551, KMT5B, PAN2, DMTF1, SPG7, ZNF780B, ZNF638, TSC1, ZNF439, RNF139-DT, ZNF585B, ZNF140, GIGYF1, TIA1, MRPS25, POLI, PATZ1, TRIM52,
TUBGCP6, ZNF211, ZNF518A, CEP95, LUC7L3, CCNL2, ZNF789, PNN, NAA40, RBM39, ZMAT1, NKTR, METTL3, ZNF175, GOLGA8B, SRSF11, WDR6, CCDC191, CCDC66, ZNF528, ZBED5, AKT2, ZNF767P, WDR73, MSANTD2,
CPSF7, ING5, RMST, WDR33, CAPN10-DT, OSGEP, WDR59, RBM5, PSMA3-AS1, ZNF605, LUC7L, MTA1, TMED4, OBSL1, ZNF862, RBM26, CARF, USP49, THOC1, WBP1, ZNF419, MTERF2, AFG3L1P, AKAP8L, PRPF40B,
KCNC3, ZNF577, ZNF251, MC1R, POLR1HASP, DOP1A, L3MBTL1, TRMT9B, MBD6, ZNF493, TDRP, PABPN1, RING1, EFHC1, SEC24B-AS1, ZNF512B, SLC25A27, ZNF133, LUC7L2, MLH3, C10orf95-AS1, ZSCAN30, SH3BP5-AS1, EOLA2-DT, PAXBP1,
ZNF302, EOLA1-DT, PRTG, CDK13, TNRC6A, RPL32P3, ILF3, MIR4453HG, UBN2, PPP1R3E, RNPC3, PHC1, C8orf44, ATN1, PARP6, RABL2B, SMARCC2, CDK5RAP3, KHDC4, AHSA2P, CDRT4, ZNF596, ZNF540, CHD6, RHOT2,
CREBZF, SYNE4, RBM4B, ZNF19, ZNF83, IFT172, PPP6R3, ZNF549, TPCN1, TARDBP, STX16, MORN1, IVD, CPSF6, CLK2, WDR19, SLC4A5, PRPF3, TMEM50B, SZT2, MZF1, MRNIP, ZNF254, HDAC6, ZNF177,
ZNF497, CRAMP1, RCOR3, ZNF248, PI4KB, NR2C1, MAU2, ZNF814, TTC14, SMPD4, RBM25, SALL4, PAXIP1-DT, ZNF682, ZFP62, ZNF607, ZNF436-AS1, PLA2G6, PILRB, DDX56, INPP5J, ZNF529, SRRM2, PLEKHG4B, ARMCX4,
IQCC, CFAP44, PLEKHH1, GLCCI1, RXRB, ZNF10, CABIN1, ZNF441, HNRNPA3, DCAF8, PPP1R13B, CCDC183-AS1, ZNF544, DRC4, DNAJC3-DT, CLHC1, MAMDC2-AS1, NEURL4, STAG3L5P, ZNF23, SAFB2, UPF3A, DNAAF4, EME2, SREK1,
MED23, BRD2, LCN12, CCDC30, NSUN5P1, CPLANE1, ZNF512, HNRNPA2B1, ERCC3, EPB41L5, ZNF274, ZBTB26, DMAP1, NUMA1, TSHR, DICER1-AS1, U2SURP, ILF3-DT, ZNF671, ZFP14, MFSD8, YTHDC2, TCTN2, PRKRIP1, DIDO1,
LRRC37A3, FAM218A, GOLGA2P5, ZIK1, WDR27, ZNF559, GFOD3P, SETD4, MATCAP1, SRSF6, ZBED8, NINL, N4BP2L2, SFPQ, EML5, CDAN1, KDM4B, RNF170, BPTF, CEP295, ZNF132, ZNF154, PIDD1, SPPL2B, ING4,
LINC01508, MKRN7P, USP40, MAN2C1, DZANK1, SLC26A7, KLF3-AS1, ZNF253, LINC00665, UBA1, ZNF446, ZNF320, RGL3, NKX2-1, MELTF-AS1, UNKL, C2CD5, NTN5, ZMIZ2, TTC8, ENOSF1, EP400, KATNIP, ZNF7, C2orf92
